Organism: Homo sapiens
Source: Harmonizome dataset GeneRIF Biological Term Annotations
Set type: biological term
Association: gene-biological term associations from literature-supported statements describing functions of genes
Measurement: association by literature curation

Genes (223):
ACTR2, ACTR3, ADGRE5, ADRB2, AGT, AIRE, AMFR, APAF1, APEX1, APOBEC3G, APP, ARID3A, ASCL2, ASTL, ATF4, ATM, ATP6V1A, ATXN3, BACE1, BATF2, BAX, BBC3, BCL2L1, BNIP3, BRAF,
BRCA1, BST2, C9orf72, CAMP, CASP8, CASP9, CCL2, CCL5, CCNB1, CCND1, CD247, CD3G, CD47, CD69, CD74, CDC20, CDH1, CDK1, CEBPB, CEP164, CFL1, CFLAR, CFP, CHEK2, CIDEA,
CLEC4E, CMA1, CMKLR1, COL1A1, CREB1, CTPS1, CTSB, CXCL10, CXCL8, CYCS, DAG1, DIABLO, DMC1, DNASE1, DNMT3A, E2F1, EGFR, EIF4E, ERBB2, ERI1, ERP29, ESR2, F12, F3, F7,
FADD, FCN2, FEN1, FGF23, FGFR1, FGG, FLT1, FN1, FOXM1, FOXO1, FOXO4, FOXP1, FPR2, GALNT8, GGCX, GLI3, GP1BA, GTF2B, GTF2F1, GTF2F2, GZMB, H2AC20, H2AX, HGF, HMGB1,
HNF1A, HNF4A, HTRA2, HULC, IAPP, IFNG, IGF1R, IGF2BP1, IL10, IL1A, IL1B, IL6, IMPDH2, INSIG1, ITGA2B, ITGB3, JAK1, JUN, JUNB, KCNJ2, KDR, KNG1, KRAS, KRT14, LCK,
LEP, LGALS3, LILRA4, LONP2, LSM14A, MAP1LC3A, MAP3K11, MAPK8, MCL1, MET, MIR208B, MIR29A, MIR499A, MRTFA, MST1R, MYC, MYH9, NCF1C, NCF2, NFKB1, NLRC4, NOS2, NOTCH1, NR1I2, OSMR,
OXTR, P2RX7, PABPN1, PAEP, PIK3CA, PIK3CG, PIM2, PINK1, PLAUR, PLK1, POU5F1, PRDM16, PRKACA, PRKDC, PRKN, PRL, PRLR, PRPS1, PRPS1L1, PTEN, PTGS2, RAB11B, RAB3A, RAC1, RAG1,
RAG2, RB1, RHOT1, RHOT2, ROR1, ROR2, RPRD1A, SAA1, SELL, SELPLG, SLC5A12, SLC5A8, SLC6A4, SMPD2, SNAI1, SOD1, SOD2, STAT3, STAT5B, TARDBP, TCF3, TCF7L2, TEAD4, TECPR1, TGFB1,
TLR1, TLR2, TLR3, TLR4, TLR7, TLR8, TLR9, TM4SF1, TMED10, TNF, TNFRSF14, TNFRSF4, TNFRSF8, TNFSF10, TNFSF4, TP53, TRAP1, TSLP, VEGFA, VIM, XIAP, XRCC5, ZEB1

Gene list: initiates
